Gene list: Rhinovirus B48 3D (polymerase)
Species: Homo sapiens
Database: Enrichr library Virus-Host PPI P-HIPSTer 2020
Set type: human proteins that interact, or are predicted to interact, with a virus or viral protein
Resource: http://phipster.org/

Genes (38):
- PLS3 (plastin 3)
- YWHAG (tyrosine 3-monooxygenase/tryptophan 5-monooxygenase activation protein gamma)
- CD8A (CD8 subunit alpha)
- STAT3 (signal transducer and activator of transcription 3)
- TERF2 (telomeric repeat binding factor 2)
- TP53 (tumor protein p53)
- SUMO2 (small ubiquitin like modifier 2)
- HSPA4 (heat shock protein family A (Hsp70) member 4)
- GRB2 (growth factor receptor bound protein 2)
- CDK2 (cyclin dependent kinase 2)
- ELAVL1 (ELAV like RNA binding protein 1)
- ACTN4 (actinin alpha 4)
- RAD23B (RAD23 nucleotide excision repair protein B)
- APP (amyloid beta precursor protein)
- ESR1 (estrogen receptor 1)
- SFN (stratifin)
- CUL1 (cullin 1)
- ALB (albumin)
- CUL3 (cullin 3)
- YWHAQ (tyrosine 3-monooxygenase/tryptophan 5-monooxygenase activation protein theta)
- GSK3B (glycogen synthase kinase 3 beta)
- SKP1 (S-phase kinase associated protein 1)
- HBM (hemoglobin subunit mu)
- POU2F1 (POU class 2 homeobox 1)
- CAND1 (cullin associated and neddylation dissociated 1)
- ATM (ATM serine/threonine kinase)
- YWHAH (tyrosine 3-monooxygenase/tryptophan 5-monooxygenase activation protein eta)
- TAP2 (transporter 2, ATP binding cassette subfamily B member)
- NPM1 (nucleophosmin 1)
- EZR (ezrin)
- ACTN1 (actinin alpha 1)
- UBC (ubiquitin C)
- MSN (moesin)
- BAG3 (BAG cochaperone 3)
- EGFR (epidermal growth factor receptor)
- YWHAZ (tyrosine 3-monooxygenase/tryptophan 5-monooxygenase activation protein zeta)
- BRCA1 (BRCA1 DNA repair associated)
- YWHAB (tyrosine 3-monooxygenase/tryptophan 5-monooxygenase activation protein beta)
